Organism: Homo sapiens
Source: ChEA3 tissue library, lymphatic
Content: genes co-expressed with the factor in samples of this tissue

Co-expressed genes (300):
ECSCR, SNCG, ARMCX1, LEPR, PAM, NRN1, PDGFC, ARHGEF37, DYNC1I1, ZFPM2, CAV2, GALNT15, MXRA7, RHOJ, RADIL, CD9, ITSN1, ME3, ZFYVE21, ERG, PALM, AC009336.19, MSRB3, TCEAL9, PALMD,
HOXD9, SGIP1, TGFB1I1, GLRB, PLCD3, FAM229B, NUDT4, PDE1A, FKBP7, EFNB2, COX7A1, CCDC149, CRIP2, CACHD1, EPHA2, SCNN1B, CDH13, ZBTB47, LDB2, PRRG1, FERMT2, TDRD10, RAPGEF4, SGCE, SOX7,
ROBO3, PCDHB7, CFL2, HOXD10, EMCN, RAMP3, CPQ, FGD5, LATS2, SEPTIN10, AC003682.17, COLEC12, ZNF423, RPGR, FAXDC2, MET, CNTNAP3B, PHLDB2, RAMP2, CYYR1, TMEM252, DLC1, TMEM255B, LHFPL6, PCGF2,
TMEM43, TCEAL4, RIPPLY2, KANK3, TRIP10, CYBRD1, LRIG3, SMTN, PLA2G4A, NUAK1, SCARA3, DNAJC5G, DOCK6, ID3, VIT, ZNF521, PTTG1IP, CHRDL1, PARVA, AMOTL2, CTHRC1, ARAP3, FEZ2, CPNE2, VAMP3,
SDCBP, SNX7, LEPROT, PACSIN3, LRCH2, GSTM5, PGM5, KITLG, YBX3, FAM13C, SEPTIN5, VAT1, SH3D19, XG, TGFBR2, PLAAT3, NXPH3, TIPE3, MAPK3, LGI4, MYCT1, RUNX1T1, TM4SF1, BST1, CTSF,
ENTREP1, RASSF10, EXT2, FBXL7, SELP, C1orf54, GPRC5B, CRTAP, PKIG, ART4, ALDH1A2, FHL1, CARD10, RCAN2, GATA2, JCAD, WWTR1, PDLIM3, ADM, GDF3, PARD6G, SMCO3, SULF2, CNN3, TUBB6,
FABP4, NDRG4, THRA, ANKRD29, PPP1R14A, GLT8D2, SMIM10, LRRC70, IQCJ-SCHIP1, PLS3, GNA14, AGTR1, SGK1, PARD3B, TGFA, PRKAA2, ITGB4, TBX18, GUCY1A1, TEK, TMOD1, REEP1, CAP2, DBNDD2, TCF7L1,
MMRN2, FOXP2, FKBP9, FMOD, CTNNAL1, UACA, BMP6, THSD1, KLHL4, LYPD6, BMX, PPIC, PDGFD, ARPIN, TWSG1, CSGALNACT1, RAB23, RASSF9, GPIHBP1, PROCR, MEOX2, FILIP1L, PRTFDC1, LRRTM2, CAVIN2,
HRCT1, VWFP1, E2F6, EDN1, RIN2, CLU, CRTAC1, LRP5, KIF17, CAVIN3, KLF4, LAYN, ATOH8, GNG12, TEAD2, MYLKP1, TUSC1, GDF10, SPNS2, LIMA1, SHB, CYP4X1, RBFOX2, GINM1, TFF3,
SBDS, SVIL, OSR2, CAV1, NTAN1, CXCL2, PDIA5, GNG11, ANGPTL2, ADAM33, HERC2P9, FOXC2, DSTN, NMNAT2, HMGB3P10, CD34, ADGRA2, A4GALT, NXN, CAVIN1, GARNL3, NEXN, TUBAL3, ARL2, CASKIN2,
PLAAT1, RAB3IL1, TGFB2, RASSF8, ZBED11, RP11-64K12.1, PRKAG2, DNAJB4, TCEAL1, PDZRN3, PLA1A, PLN, GJA4, DPYSL3, ADAMTSL1, RP11-145O15.2, BMERB1, FBLIM1, FABP5, NBL1, NEK3, PROX1, SNCAIP, ADCY4, MYL6,
CTDSPL, ASPH, ARHGEF10, MYOZ1, DNAJC18, CGNL1, SASH1, CPXM2, TMEM150C, TRIM54, PTCHD3, FAM171B, PLPP3, PCDHGB7, AC005251.3, RERG, AC013461.1, MYZAP, ACKR4, BAG2, SPRY2, EVC2, CLIC2, RP11-382A20.3, EML1

Transcription factor: HOXD8 (homeobox D8)
